Transcription factor: ZNF726 (zinc finger protein 726)
Species: Homo sapiens
Database: ChEA3 tissue library, breast
Content: genes co-expressed with the factor in samples of this tissue

Co-expressed genes (300):
IDO2, ZNF583, ZNF556, ZNF724, MRLN, OR7D2, RPS6P20, ZNF713, AL354828.2, AP4S1, ZBTB8B, ZFP14, LRRC57, NMNAT1, ZNF620, ZNF566, ZNF383, ZNF716, AP006285.1, AP006285.2, HYKK, AC025335.1, AICDA, LRTOMT, DUSP28,
FAM153B, NANOG, CA5A, LRRC2, MORN3, CCNB3P1, DRAXIN, AC110926.4, DDX50P1, RP1-296G17.3, SLC24A4, GPR82, ASPA, RP11-339B9.1, ZNF843, ZNF283, PRR23C, SAG, PSPN, C2orf92, RP11-124D2.7, NLRP12, ZNF554, RP11-231P20.2, AC016712.1,
CTD-2521M24.4, ACBD7, ZNF793, TMEM236, BNIP3P28, ASB18, SNX29P2, BRDT, BCL2L15, ZNF321P, RP11-2I17.1, LILRA5, ZNF483, ATCAY, TMEM266, ABRAXAS1, METTL2B, MAP3K15, MTCO1P25, RP11-111M22.2, MS4A10, C2orf81, ZNF891, GEMIN6, PLCXD1,
SLC26A8, DHODH, SLC19A4P, SLC36A2, CCL16, FAM221A, HSPE1P10, TNFRSF9, SCAI, RNF125, DACT3, OLA1P2, ATP1A4, ZNF850, VSIG1, ZNF567, C5AR2, MRPS17P1, TMEM116, RP11-44D5.1, RP11-169L17.3, NKAP, ZNF430, ZNF766, ZNF674,
UNGP1, ABHD18, LRRC19, RFTN2, DDX25, UQCRHL, RP11-266I3.1, FAM161A, ZNF684, RASGRP3, HINFP, ZNF665, TLCD3B, OTUD6A, LRRC36, TCF23, TYW5, ZRANB3, CTD-2006C1.13, MTFMT, PAPOLG, ZIM3, CRX, FCAR, LRMDA,
RP11-252A24.2, MCF2L2, RP11-15G8.1, SEC14L6, ARHGAP42P5, SLC27A5, ZNF829, ZNF774, CCDC150, CLNK, AC111200.2, OLA1P3, TPTE2P2, CA14, CASP16P, CRPPA, DAPK2, ZNF619, MISO1, RP11-58E21.1, ZNF8, RP11-307A17.2, ZNF90P3, TERB1, OPRD1,
CTD-2245F17.3, CFAP97D1, ZNF396, CYP17A1, CLLU1, RP1-34L19.1, ZNF835, HMGB1P39, MDS2, SLC25A34, PRND, LPO, IZUMO1, ZNF429, AC156455.2, NOS1, ZNF738, RP11-820K3.3, CTB-134H23.3, ZNF345, BCL2L14, ZNF765, EFCAB11, FCRL2, ZNF347,
CTC-281F24.3, CFAP418, TCEANC, SLC35E3, HAP1, GDF5-AS1, MANSC1, EBPL, NIM1K, TCEANC2, SLC7A14, DOCK8-AS1, MTO1, MAS1, MSANTD1, ANKRD45, NDST3, NPFFR1, UBE2Q2P2, RP11-586D19.1, ART4, GABPB2, CHST6, GALR1, ZBTB25,
IHO1, XPNPEP3, CA5B, RPS6KA5, FAM227A, TRMT9B, FBXO36, SMIM31, APOBEC3D, THAP6, RP11-365F18.3, SCIMP, PRDM7, ZNF677, CEP112, ZNF844, NICN1, BNIP3P37, MYL10, SLC51A, CCR4, ESYT3, TSPAN10, GUSBP5, AS3MT,
FBXO48, OR51E2, RSPH10B2, IL10, UNC13C, KCTD19, PKNOX1, RP11-648O15.1, LINC02210, RILPL2, CH17-60O17.11, IGHVII-44-2D, KCNN3, FGF22, C17orf75, AKAP5, ZNF506, ZNF675, ZNF714, RP11-1016B18.1, DNAL1, DLEU1, LRRC74B, RAD51D, ABCB5,
NMUR1, CTD-3088G3.8, OPA3, ATP6V0A2, ZNF492, ST18, FAM221B, GVQW1, FRRS1L, PCDH11Y, CNR2, SLC16A10, SPMIP8, CRIPTO, RP11-310N16.1, HELB, RP11-730A19.5, SFI1, KIF6, TVP23C, SMG1P7, PCDHGA6, GMEB1, ZNF490, PTGES3L,
AC019109.1, ZNF876P, CFAP68, RP11-44F14.1, WDR31, C3orf70, ZNF329, ZNF273, CYB5R5, CROCCP3, GPALPP1, CHRNA7, PMCHL1, INPP5B, MTND2P12, ZNF154, WDR17, ZBTB8A, CHST12, SETDB2, SLC60A2, CTD-2651B20.5, SANBR, CRIPTO3, ZNF19
